# negative regulation of necroptotic process

Organism: Sus scrofa
Source: Gene Ontology annotations
Aspect: biological process
Evidence codes: IBA biological aspect of ancestor; IEA electronic annotation

Any process that decreases the rate, frequency or extent of a necroptotic process, a necrotic cell death process that results from the activation of endogenous cellular processes, such as signaling involving death domain receptors or Toll-like receptors.

Genes annotated directly (2):
- BIRC2 (baculoviral IAP repeat containing 2): involved in, IBA
- LOC100622590 (putative inhibitor of apoptosis): involved in, IBA

Genes annotated directly: involved in, IEA (7):
MUTYH, SLC25A4, CASP8, RIPK1, BOK, PELI1, ADPRS

Identifier: GO:0060546
Parent terms: is a regulation of necroptotic process; is a negative regulation of programmed necrotic cell death
Regulates: negatively regulates necroptotic process
